Organism: Rattus norvegicus
Source: miRDB v6.0
Method: targets predicted by MirTarget, scored from 50 to 100; a score above 80 is most likely real

Predicted targets, score 80 to 90 (84):
Akap11, Anxa2, Arcn1, Atp6v1a, Azin1, Bsn, Cap1, Cd200, Chsy1, Cited2, Cmpk2, Cndp1, Cnn3, Cttnbp2nl, Ddx5, Dph6, Eif1ax, Fam117b, Fn1, Gch1, Gclc, Gkn2, Gnpda2, Hace1, Hsp90b1,
Ifit2, Iqcb1, Josd1, Kank4, Kat6a, Kctd13, Lasp1, Mal2, Map4k3, Matr3, Mecom, Mex3c, Mgat4a, Miga2, Mtx1, Mylk, Myo1e, Ndrg3, Nedd9, Nmbr, Nxt2, Olfml2a, Osbpl7, Pdcd10, Pdik1l,
Phax, Pik3c2a, Pip4p1, Ppp4r2, Psg29, Qsox2, Ralgapb, Rit2, Scaf11, Sec22b, Sec61a1, Sec63, Serp1, Sfrp1, Shprh, Slc38a3, Slc4a1, Smokl3, Sox17, Stk39, Tkt, Tmem230, Tmem243, Tmsb4x, Tmx1,
Tnpo2, Trappc3, Ube2h, Ube4a, Usp33, Yipf4, Ywhaq, Zfp36l2, Zfp40

Predicted targets, score 90 to 100 (64):
- Rnf145 (ring finger protein 145)
- Clcn3 (Cl-/H+ antiporter 3)
- Tmem178a (transmembrane protein 178A)
- Fbxo33 (F-box protein 33)
- Mon2 (MON2 regulator of endosome-to-Golgi trafficking)
- Tspan4 (tetraspanin 4)
- Slc25a25 (solute carrier family 25 member 25)
- Ip6k2 (inositol hexakisphosphate kinase 2)
- Hnrnpu (heterogeneous nuclear ribonucleoprotein U)
- Eva1a (eva-1 homolog A, regulator of programmed cell death)
- Sulf1 (sulfatase 1)
- Plppr4 (phospholipid phosphatase related 4)
- Nfatc3 (nuclear factor of activated T-cells 3)
- Eif4e (eukaryotic translation initiation factor 4E)
- Elf1 (E74 like ETS transcription factor 1)
- Tra2b (transformer 2 beta)
- Adpgk (ADP-dependent glucokinase)
- Trim2 (tripartite motif-containing 2)
- Slc39a10 (solute carrier family 39 member 10)
- Fam91a1 (family with sequence similarity 91, member A1)
- Cdc14a (cell division cycle 14A)
- Mmd (monocyte to macrophage differentiation-associated)
- Mmd2 (monocyte to macrophage differentiation-associated 2)
- Ss18 (SS18 subunit of BAF chromatin remodeling complex)
- Ets1 (ETS proto-oncogene 1, transcription factor)
- Heatr5b (HEAT repeat containing 5B)
- Upf3a (UPF3A, regulator of nonsense mediated mRNA decay)
- Frs2 (fibroblast growth factor receptor substrate 2)
- Wdr48 (WD repeat domain 48)
- Ankrd29 (ankyrin repeat domain 29)
- Nexmif (neurite extension and migration factor)
- Helz2 (helicase with zinc finger 2)
- Kdsr (3-ketodihydrosphingosine reductase)
- Ppib (peptidylprolyl isomerase B)
- Spcs2 (signal peptidase complex subunit 2)
- Bltp3b (bridge-like lipid transfer protein family member 3B)
- Hspd1 (heat shock protein family D (Hsp60) member 1)
- Srsf1 (serine and arginine rich splicing factor 1)
- Hacd3 (3-hydroxyacyl-CoA dehydratase 3)
- Smim14 (small integral membrane protein 14)
- Sri (sorcin)
- Tpm3 (tropomyosin 3)
- Nucleolin (nucleolin multifunctional protein)
- Ajuba (ajuba LIM protein)
- Cdk14 (cyclin-dependent kinase 14)
- Map1a (microtubule-associated protein 1A)
- Bdnf (brain-derived neurotrophic factor)
- Higd1a (HIG1 hypoxia inducible domain family, member 1A)
- Cebpz (CCAAT/enhancer binding protein zeta)
- Snx2 (sorting nexin 2)
- Xpo6 (exportin 6)
- Crem (cAMP responsive element modulator)
- Slc44a1 (solute carrier family 44 member 1)
- Pax3 (paired box 3)
- Fnip2 (folliculin interacting protein 2)
- Gja1 (gap junction protein, alpha 1)
- Edn1 (endothelin 1)
- Glcci1 (glucocorticoid induced 1)
- Lrch1 (leucine rich repeats and calponin homology domain containing 1)
- Twf1 (twinfilin actin-binding protein 1)
- Hmcn1 (hemicentin 1)
- Ywhaz (tyrosine 3-monooxygenase/tryptophan 5-monooxygenase activation protein, zeta)
- Zfp280d (zinc finger protein 280D)
- Tppp (tubulin polymerization promoting protein)

Transcript models since retired from RefSeq, score 80 or more (1):
- NM_001106467

microRNA: rno-miR-1b
